Organism: Caenorhabditis elegans
Source: Gene Ontology annotations
Aspect: biological process
Evidence codes: IBA biological aspect of ancestor; IEA electronic annotation

Genes annotated directly (4):
- alh-13 (Glutamate 5-kinase): involved in, IEA
- oatr-1 (putative ornithine aminotransferase, mitochondrial): involved in, IEA
- pycr-1 (Pyrroline-5-carboxylate reductase): involved in, IEA; IBA
- pycr-4 (Putative pyrroline-5-carboxylate reductase 4): involved in, IEA; IBA

GO term: L-proline biosynthetic process
The chemical reactions and pathways resulting in the formation of L-proline, an L-enantiomer of a chiral, cyclic, nonessential alpha-amino acid found in peptide linkage in proteins.
Identifier: GO:0055129
Parent terms: is a L-proline metabolic process; is a glutamate family amino acid biosynthetic process
